ZNF704 (zinc finger protein 704)
Homo sapiens, ChEA3 tissue library, pancreas

Content: genes co-expressed with the factor in samples of this tissue

Co-expressed genes (300):
ATP8B1, RAPGEF5, TC2N, NR5A2, SLC4A4, RP5-862P8.2, PDGFD, MTUS1, ATP13A4, SLC28A3, TRPV6, HOMER2, GIPC2, INSR, SEL1L3, TACC1, GATM, SERPING1, MYO5B, VTCN1, PGCKA1, RNF19A, CILK1, PTPRK, SLC16A7,
CFTR, STEAP4, RALGAPA2, EIF4EBP2, NDRG2, SPATA13, PARD3, ANXA4, LGR4, MYZAP, GPRC5B, GSTA7P, NIPAL2, SLC3A1, DLG3, ZHX2, MOB3B, CPA2, NCOA7, CPM, LIMK2, FOXO3, POF1B, SERPINA4, ITIH4,
PKHD1, DUSP16, BACE2, CHP1, GLUL, TMPRSS2, PARD3B, G6PC1, FARP1, AQP1, TTC17, ADAMTS1, COBLL1, NFIB, ZSWIM6, BEND7, CA12, AFDN, PTPRM, TNFSF10, RAB11FIP1, REG1B, REG1A, CADPS2, SLC38A3,
NEDD9, ZNF486, FHIP1A, GAREM1, PTGFRN, FNDC4, UGDH, AOX1, CEMIP2, UGT2A3, CTDSP2, LRG1, BDKRB2, BICC1, PTF1A, SORBS2, TCIM, CLMN, SLC40A1, SLC34A2, WWP1, ABHD4, ENTREP2, PAG1, RNF24,
TRBV24-1, TLR1, ATP1A1, SERPINA3, CASP7, KIAA1217, FAM107B, CYP7B1, STOX2, NR1H4, CRP, MYO6, ADCY5, FLT3, GSTA2, ALAD, TGFBR1, GALNT3, AKAP7, PRSS2, CPB1, AKR1C3, DAB2IP, SLC41A2, EVC,
CTNND1, SDC4, ANKRD13A, SPINK1, C3, SMC5, GRB10, GSTA1, DCDC2, NCMAP, PAQR5, SOD2, LNX1, LNX2, RASGRP3, CATSPERB, AC000111.4, PIK3AP1, BNIP5, MUC15, PRSS1, ANK3, WIPI1, TJP2, SERPINA5,
KANK1, CUZD1, CLDN10, ARSD, LRIG1, RP11-1036E20.7, IL32, CLDN1, EVC2, ASAP3, C6, FILIP1L, MMAA, RP11-680E19.2, SIPA1L1, AKR1C1, APCS, PIP5K1B, TCEA3, LHFPL2, PDE1C, KCNQ1, VPS13D, F11R, TDH,
ALDH1A2, PNLIPRP1, C4BPA, BCL6, AKR1C2, ITIH5, SUSD6, BAAT, NTN4, NECTIN4, PIWIL4, IFNAR2, JOSD1, RNF122, USP53, FAM110C, RNASEL, SIRPA, CD2AP, ALDOB, GCOM1, PPARGC1A, PAIP2B, C1S, KCNJ16,
CEL, PLD1, PWWP3B, VGLL4, MTMR10, SLC22A23, CRYBG3, SVEP1, PATJ, SLC35E1, RAB5B, AZGP1, PTGR1, ERP27, NFIA, VPS39, GNG12, RAPGEF2, GGT6, BTBD7, SH3D19, TBC1D22B, PBX1, ALDH3A2, GAB1,
ARRDC3, ARID1B, RHOQ, JCAD, RBM47, LUZP1, RAP1GAP, SERPINB1, ALB, C1RL, SDHDP1, CTTNBP2NL, ACSM3, FGL1, FBXO34, SPP1, TMBIM1, TNFAIP8, SLC43A1, MYO5C, ATP11A, RNF217, NCOA2, TLR3, PLA2G1B,
RPS6KA2, CCL28, ARHGEF38, RP11-95M15.2, OCLN, WDR72, HGD, CTB-50L17.14, CCDC93, SERPINA1, OR10J6P, ZNF33A, LBP, ZNF300P1, DDI2, DUOX2, ADGRF5, MAOB, RHOXF1P1, NRG4, ARSH, SLFN5, CDH1, CFB, HNF1B,
SV2B, SERPINI2, MFSD6L, PLSCR4, SAV1, FYCO1, CFI, SLC12A2, RNF144A, FGF10, TMEM131L, SLAIN1, TJP1, VCAM1, ST6GAL1, IL22RA1, PAFAH2, SCTR, MPZL3, AC068831.17, CGNL1, KIF1B, ACVR1B, TCF4, AHR
